GO term: metanephros development
Species: Sus scrofa
Database: Gene Ontology annotations
Description: The process whose specific outcome is the progression of the metanephros over time, from its formation to the mature structure. In mammals, the metanephros is the excretory organ of the fetus, which develops into the mature kidney and is formed from the rear portion of the nephrogenic cord. The metanephros is an endocrine and metabolic organ that filters the blood and excretes the end products of body metabolism in the form of urine.
Identifier: GO:0001656
Parent terms: is a kidney development
Child terms with annotated genes: metanephros morphogenesis (15); metanephric mesenchyme development (8); cell proliferation involved in metanephros development (5); metanephric collecting duct development (3); metanephric juxtaglomerular apparatus development (1); metanephric epithelium development (12); metanephric smooth muscle tissue development (1); metanephric nephron development (24); metanephric capsule development (1); pattern specification involved in metanephros development (4); regulation of metanephric glomerulus development (1)
Aspect: biological process
Evidence codes: IBA biological aspect of ancestor; IEA electronic annotation; ISS sequence or structural similarity

Genes annotated directly (2):
- CTSH (cathepsin H): involved in, ISS
- GDF6 (growth differentiation factor 6): involved in, IBA; IEA

Genes annotated directly: involved in, IEA (10):
BMP7 FGF10 ID3 IRX1 IRX2 IRX3 LHX1 NKX3-1 SHH SOX17

Further genes annotated to more specific terms (30):
- HES5 (hes family bHLH transcription factor 5)
- SOX9 (SRY-box transcription factor 9)
- PKD1 (polycystin 1, transient receptor potential channel interacting)
- FOXJ1 (forkhead box J1)
- STAT1 (signal transducer and activator of transcription 1)
- AQP2 (aquaporin 2)
- PDGFRB (platelet derived growth factor receptor beta)
- HES1 (hes family bHLH transcription factor 1)
- SIX2 (SIX homeobox 2)
- AQP1 (aquaporin 1)
- UMOD (uromodulin)
- SMAD4 (SMAD family member 4)
- RET (ret proto-oncogene)
- PAX2 (paired box 2)
- NPHS2 (NPHS2 stomatin family member, podocin)
- SIX4 (SIX homeobox 4)
- CD34 (CD34 molecule)
- KIF26B (kinesin family member 26B)
- GDNF (glial cell derived neurotrophic factor)
- TCF21 (transcription factor 21)
- SMO (smoothened, frizzled class receptor)
- WT1 (WT1 transcription factor)
- FOXD1 (forkhead box D1)
- PDGFRA (platelet derived growth factor receptor alpha)
- TFAP2B (transcription factor AP-2 beta)
- POU3F3 (POU class 3 homeobox 3)
- GREM1 (gremlin 1, DAN family BMP antagonist)
- LGR4 (leucine rich repeat containing G protein-coupled receptor 4)
- OSR1 (odd-skipped related transcription factor 1)
- SALL1 (spalt like transcription factor 1)
